GO term: [2Fe-2S] cluster assembly
Species: Dictyostelium discoideum
Database: Gene Ontology annotations
Description: The incorporation of two iron atoms and two sulfur atoms into an iron-sulfur cluster.
Identifier: GO:0044571
Synonyms: 2Fe-2S cluster assembly
Parent terms: is a iron-sulfur cluster assembly
Aspect: biological process
Evidence codes: IBA biological aspect of ancestor; IEA electronic annotation

Genes annotated directly (2):
- DDB_G0280889 (hypothetical protein): involved in, IEA; IBA
- DDB_G0279287 (cysteine desulfurase, mitochondrial precursor): involved in, IEA
